Organism: Danio rerio
Source: Gene Ontology annotations
Aspect: biological process
Evidence codes: IEA electronic annotation; IMP mutant phenotype

Genes annotated directly (4):
- crebrf (creb3 regulatory factor): involved in, IEA
- hspa4l (heat shock protein family A (Hsp70) member 4 like): involved in, IEA
- wfs1a (Wolfram syndrome 1a (wolframin)): acts upstream of or within, IMP PMID:35325133
- wfs1b (Wolfram syndrome 1b (wolframin)): acts upstream of or within, IMP PMID:35325133

Further genes annotated to more specific terms (23):
yod1, amfrb, atf6, tmtc4, atf4a, edem3, ero1b, herpud2, parp6b, serp2, asb11, derl3, derl1, rpap2, tmbim4, tmbim6, ern2, herpud1, ero1a, ern1, selenos, si:ch211-282j22.3, edem2

GO term: response to unfolded protein
Any process that results in a change in state or activity of a cell or an organism (in terms of movement, secretion, enzyme production, gene expression, etc.) as a result of an unfolded protein stimulus.
Identifier: GO:0006986
Parent terms: is a response to topologically incorrect protein
Child terms with annotated genes: cellular response to unfolded protein (25)
